spindle organization
Homo sapiens, Harmonizome dataset GO Biological Process Annotations 2015

A process that is carried out at the cellular level which results in the assembly, arrangement of constituent parts, or disassembly of the spindle, the array of microtubules and associated molecules that forms between opposite poles of a eukaryotic cell during DNA segregation and serves to move the duplicated chromosomes apart. (Gene Ontology, GO_0007051)

Link: http://amigo.geneontology.org/amigo/term/GO:0007051
Set type: biological process

Genes (83):
- OFD1 (OFD1 centriole and centriolar satellite protein)
- HAUS3 (HAUS augmin like complex subunit 3)
- MOS (MOS proto-oncogene, serine/threonine kinase)
- HAUS4 (HAUS augmin like complex subunit 4)
- DICER1 (dicer 1, ribonuclease III)
- PTPA (protein phosphatase 2 phosphatase activator)
- KIF3B (kinesin family member 3B)
- BIRC8 (baculoviral IAP repeat containing 8)
- TUBB (tubulin beta class I)
- MYH9 (myosin heavy chain 9)
- HAUS5 (HAUS augmin like complex subunit 5)
- HAUS1 (HAUS augmin like complex subunit 1)
- HAUS8 (HAUS augmin like complex subunit 8)
- DCTN6 (dynactin subunit 6)
- NLRC4 (NLR family CARD domain containing 4)
- CEP126 (centrosomal protein 126)
- AURKA (aurora kinase A)
- CHD3 (chromodomain helicase DNA binding protein 3)
- FLNA (filamin A)
- DYNC1H1 (dynein cytoplasmic 1 heavy chain 1)
- BIRC5 (baculoviral IAP repeat containing 5)
- AUNIP (aurora kinase A and ninein interacting protein)
- NEK7 (NIMA related kinase 7)
- BIRC7 (baculoviral IAP repeat containing 7)
- SPC25 (SPC25 component of NDC80 kinetochore complex)
- CSNK1D (casein kinase 1 delta)
- RHOA (ras homolog family member A)
- STARD9 (StAR related lipid transfer domain containing 9)
- TUBB4B (tubulin beta 4B class IVb)
- BIRC3 (baculoviral IAP repeat containing 3)
- HAUS2 (HAUS augmin like complex subunit 2)
- KIZ (kizuna centrosomal protein)
- NTMT1 (N-terminal Xaa-Pro-Lys N-methyltransferase 1)
- STIL (STIL centriolar assembly protein)
- PCNT (pericentrin)
- TACC3 (transforming acidic coiled-coil containing protein 3)
- MYBL2 (MYB proto-oncogene like 2)
- MAP4 (microtubule associated protein 4)
- SMC1A (structural maintenance of chromosomes 1A)
- CEP63 (centrosomal protein 63)
- RAN (RAN, member RAS oncogene family)
- HDAC3 (histone deacetylase 3)
- CEP120 (centrosomal protein 120)
- RGS14 (regulator of G protein signaling 14)
- RAB11A (RAB11A, member RAS oncogene family)
- XIAP (X-linked inhibitor of apoptosis)
- INO80 (INO80 complex ATPase subunit)
- SPICE1 (spindle and centriole associated protein 1)
- KIF2A (kinesin family member 2A)
- ARHGEF10 (Rho guanine nucleotide exchange factor 10)
- SPAG5 (sperm associated antigen 5)
- NAIP (NLR family apoptosis inhibitory protein)
- HAUS7 (HAUS augmin like complex subunit 7)
- MAP9 (microtubule associated protein 9)
- EML1 (EMAP like 1)
- CKAP5 (cytoskeleton associated protein 5)
- ASPM (assembly factor for spindle microtubules)
- TUBB1 (tubulin beta 1 class VI)
- KIFC1 (kinesin family member C1)
- TNKS (tankyrase)
- PLK2 (polo like kinase 2)
- CHD4 (chromodomain helicase DNA binding protein 4)
- TTK (TTK protein kinase)
- SMC3 (structural maintenance of chromosomes 3)
- NEK2 (NIMA related kinase 2)
- KIF11 (kinesin family member 11)
- TUBG1 (tubulin gamma 1)
- FBXO5 (F-box protein 5)
- HAUS6 (HAUS augmin like complex subunit 6)
- TACC2 (transforming acidic coiled-coil containing protein 2)
- KNSTRN (kinetochore localized astrin (SPAG5) binding protein)
- CEP72 (centrosomal protein 72)
- BIRC2 (baculoviral IAP repeat containing 2)
- NDC80 (NDC80 kinetochore complex component)
- CHEK2 (checkpoint kinase 2)
- DCTN2 (dynactin subunit 2)
- SUN2 (Sad1 and UNC84 domain containing 2)
- RCC1 (regulator of chromosome condensation 1)
- NCOR1 (nuclear receptor corepressor 1)
- STMN1 (stathmin 1)
- ESPL1 (extra spindle pole bodies like 1, separase)
- NEK6 (NIMA related kinase 6)
- INTS13 (integrator complex subunit 13)
